Organism: Homo sapiens
Source: Harmonizome dataset WikiPathways Pathways 2024
Set type: pathway
Association: protein-pathway associations from curated pathways
Measurement: association by literature curation

Genes (31):
APEX1 APEX2 FEN1 HMGB1 LIG1 LIG3 MBD4 MPG MUTYH NEIL2 NEIL3 NTHL1 OGG1 PARP1 PARP2 PCNA PNKP POLB POLD1 POLD2 POLD3 POLD4 POLE POLE2 POLE3
POLE4 POLL SMUG1 TDG UNG XRCC1

Gene list: Base excision repair
Link: https://www.wikipathways.org/pathways/WP4752.html
